dilated cardiomyopathy 1R
Xenopus laevis, Alliance of Genome Resources disease annotations

A dilated cardiomyopathy that has material basis in mutation in the ACTC1 gene on chromosome 15q14.

Identifier: DOID:0110456
Synonyms: CMD1R
Parent terms: is a autosomal dominant disease; is a dilated cardiomyopathy
Evidence codes: IEA electronic annotation

Associated genes (2):
- actc1.L (actin, alpha, cardiac muscle 1 L homeolog): implicated via orthology, IEA based on ACTC1 (Hsa)
- actc1.S (actin, alpha, cardiac muscle 1 S homeolog): implicated via orthology, IEA based on ACTC1 (Hsa)
